GO term: adenine import across plasma membrane
Species: Arabidopsis thaliana
Database: Gene Ontology annotations
Description: The directed movement of adenine from outside of a cell, across the plasma membrane and into the cytosol.
Identifier: GO:0098702
Synonyms: adenine import into cell
Parent terms: is a adenine transport; is a import across plasma membrane; is a purine nucleobase transmembrane transport
Aspect: biological process
Evidence codes: IBA biological aspect of ancestor; IDA direct assay

Genes annotated directly (2):
- PDE135 (Xanthine/uracil permease family protein): acts upstream of or within, IDA PMID:25135661 | involved in, IBA
- NAT12 (nucleobase-ascorbate transporter 12): acts upstream of or within, IDA PMID:25135661 | involved in, IBA
